# positive regulation of telomere maintenance via telomerase (GO:0032212)

Organism: Rattus norvegicus
Source: miEAA, GO Annotations indirect mature

microRNAs (2):
rno-miR-200a-3p, rno-miR-290
